Organism: Candida albicans SC5314
Source: Gene Ontology annotations
Aspect: molecular function
Evidence codes: IBA biological aspect of ancestor; IDA direct assay

Genes annotated directly (1):
- URA1: enables, IDA PMID:16774642; IBA

GO term: dihydroorotate dehydrogenase activity
Catalysis of the reaction: (S)-dihydroorotate + A = AH(2) + orotate.
Identifier: GO:0004152
Parent terms: is a oxidoreductase activity, acting on the CH-CH group of donors
